ZNF354A (zinc finger protein 354A)
Homo sapiens, ChEA3, Enrichr query co-occurrence library

Content: the 300 genes that most often appear with the factor in gene lists submitted for enrichment analysis

Co-occurring genes (298):
EGR1 NCOA3 BHLHE40 FOS GDF15 PXDN PDPK1 JUN DDIT4 DDR2 HMOX1 DUSP12 POLR1B CCN2 SLC7A11 CELSR1 HOOK2 TRIB3 COLEC11 THBS1 ID2 KLF4 IRS2 MTHFD2 GADD45A
PRNP ASNS CXCL10 MYC DUSP5 BMAL1 LRIG1 IVNS1ABP CEBPB ARRDC3 KLHL24 POLR1G DUSP6 GNPDA1 ID1 CDKN1A AURKB RGS2 FANCA ATF3 B3GNT2 SOX4 JUNB ZNF267 HOOK1
RHOB POLR2D PSAT1 BTG2 ALCAM IER3 VSIG2 IFIT3 TINAGL1 CPA4 PKN1 PGAP3 ITM2C HECA CLK4 FEM1C PCDHB16 IFRD1 KLF10 ABCB1 ZFP36 SKIL KLF6 CYP1B1 IFIT2
TXNIP CITED2 DDIT3 BCL6 VLDLR PTP4A3 INSIG1 HMGCS1 ID3 NETO2 ANXA1 ERRFI1 CCND1 NR1D2 VEGFA IDI1 LRATD2 ZNF146 HHAT NUPR1 SERPINE2 MSMO1 SLC19A2 EPRS1 SGK1
CHAC1 DMTF1 CCNG2 NFKBIA NREP SLC38A1 LGALSL TSC22D3 PIK3R1 CKS2 F2R PLK2 NR3C1 G0S2 ADM IRF1 CD55 PTGS2 MELTF HSPH1 PRSS23 NQO1 TGIF1 LPAR1 WSB1
NR4A1 PMEPA1 IGFBP3 GADD45B CA2 UGCG CADPS2 SOCS2 NFIL3 CTDSP2 TRAF3 DLEC1 SLC1A4 FKBP5 EFNA2 SERPINB8 STC2 EMB NMI JAG1 DHCR24 FST PPP1R15A PRKCSH SERPINE1
ARID5B TFRC HBEGF ESF1 IRF7 HOMER1 ANGPTL4 PDK4 CSTB HEY1 HSPB1 SNX10 EDN1 ZNF239 ZNF354B FHL2 VIM CCNG1 CD44 GEM GC AHR VRK1 FBXO32 GATD3
ZNF608 PIGU PTBP2 CCN1 SERPINB1 TNFAIP3 VCAN ZNF12 GASK1B SNX16 GBP2 XPOT LGALS3 SMIM29 LPL PITRM1 STAT1 GPCPD1 PLPP6 CXCL2 MKI67 HERPUD1 RRM2 NDRG1 PPP1R3C
RGS16 MXD1 ARRDC4 HMGB2 PHLDA1 BIRC5 MEF2C TRIB1 CBLB SLC22A5 NIBAN1 RND3 CAMK2N1 DDX60 IER2 ENC1 USP25 CLDN1 ZNF92 ARL4C EFNA1 CHEK2 FAT1 BAMBI FN1
SLC20A1 CNTN1 CCND2 AKAP12 GADD45G SERPINH1 BCLAF1 PERP AGO2 ISG20 NPAS2 RB1CC1 LCN2 SYTL2 SLC7A5 MAFF SEMA6A ABCA1 ID4 CEBPD ALDH1A1 CREBRF NABP1 SLC27A2 FNBP1L
KRCC1 MKNK2 ATF4 ADAMTS1 TFAM SMYD2 NFIA PROM1 THUMPD1 DHCR7 RSAD2 IL6ST RCAN1 NRIP1 LONP1 CXCR4 NR4A2 RRAGD CEBPZ BIRC3 SOX9 HMGCR SRCAP DLGAP5 SOAT2
TNFRSF12A IL1B NOCT TENT5C BRCA2 NUCB2 FASN INTS6 SQLE CDC42EP3 PHGDH FBF1 TAGLN CDK1 PGF E2F3 CEMIP2 NFE2L3 MLF2 ITGA2 AKR1C3 IGFBP2 RBAK
